Organism: Homo sapiens
Source: Harmonizome dataset DISEASES Text-mining Gene-Disease Association Evidence Scores
Set type: disease
Association: gene-disease associations from automated text-mining of biomedical literature
Measurement: association by text-mining

Genes (9):
TMEM245, MYH11, PAX2, CALB2, SYP, CXCL8, NCAM1, PPARG, PGR

Set: spermatocele
